Organism: Homo sapiens
Source: DisGeNET, all sources
Class: Finding

Score 0.3 or more (11):
CACNA1C CACNA2D1 CACNB2 KCNH2 KCNJ2 KCNJ8 LRP5 SCN10A SLC4A3 SLC22A5 ABCC9

Score 0.1 to 0.3 (2):
- KCNQ1 (potassium voltage-gated channel subfamily Q member 1)
- CDC73 (cell division cycle 73)

Disease: Shortened QT interval
UMLS: C0151879
